# Melanoma

Organism: Homo sapiens
Source: PanelApp Australia gene panels (green: diagnostic grade; amber: borderline; red: low evidence)

This panel contains genes associated with melanoma. Only ‘Green’ genes should be tested and analysed for clinical testing, as they have sufficient peer-reviewed published evidence of association with melanoma and are clinically actionable for diagnostic and/or predictive genetic testing. Ensure testing includes copy number variant (CNV) analysis, as CNVs contribute to a clinically significant proportion of pathogenic variants associated with familial risk of cancer. This panel has been compared against the Genomics England PanelApp and aligned with any assessments by ClinGen. This panel was previously developed by the Adult Genetics Unit, Royal Adelaide Hospital and SA Pathology. The panel has been updated under the guidance of experts in cancer genetics (Dr Helen Mar Fan and Dr Nicola Poplawski).

Genes on the panel (4):
- BAP1 (BRCA1 associated deubiquitinase 1): green, (monoallelic; Melanoma, MONDO:0005105; BAP1-related tumor predisposition syndrome, MONDO:0013692)
- CDK4 (cyclin dependent kinase 4): green, (monoallelic; Melanoma, MONDO:0005105; CDK4 linked melanoma, MONDO:0022623)
- CDKN2A (cyclin dependent kinase inhibitor 2A): green, (monoallelic; Melanoma, MONDO:0005105; Melanoma cutaneous malignant susceptibility to 2, MONDO:0007964)
- POT1 (protection of telomeres 1): green, (monoallelic; Melanoma, MONDO:0005105; Tumor predisposition syndrome 3, MONDO:0014368) PMID:30586141

Parent terms: is a Cancer Predisposition
